mycophenolic acid acyl-glucuronide esterase activity
Sus scrofa, Gene Ontology annotations

Catalysis of the reaction: mycophenolic acid O-acyl-glucuronide(1-) + H2O = mycophenolate + H+ + D-glucopyranuronate.

Identifier: GO:0102390
Parent terms: is a carboxylic ester hydrolase activity
Aspect: molecular function
Evidence codes: IEA electronic annotation

Genes annotated directly (1):
- ABHD10 (abhydrolase domain containing 10, depalmitoylase): enables, IEA
